# Gonocyte, Testis

Organism: Homo sapiens
Source: CellMarker 2.0
Tissue: Testis
Condition: normal

Marker genes (3):
- KIT (KIT proto-oncogene, receptor tyrosine kinase): experiment (PMID 25030892)
- SSEA-4: experiment (PMID 25030892)
- THY1 (Thy-1 cell surface antigen): experiment (PMID 25030892)

Cell Ontology: CL:0000670
Papers: Characterization of human spermatogonial stem cell markers in fetal, pediatric, and adult testicular tissues. Reproduction (Cambridge, England) 2014 (PMID 25030892)
